sarcomatoid mesothelioma
Rattus norvegicus, Rat Genome Database disease ontology annotations

Identifier: DOID:4488
Synonyms: malignant fibrous mesothelioma; spindled mesothelioma
Parent terms: is a malignant mesothelioma
Evidence codes: IAGP association of genotype and phenotype

Genes annotated directly (1):
- Cdkn2a (cyclin-dependent kinase inhibitor 2A): IAGP PMID:20065947
